# Golga2

Organism: Mus musculus
Source: miEAA, NPInter mature

microRNAs (14):
mmu-miR-200a-3p mmu-miR-882 mmu-miR-7003-5p mmu-miR-146a-5p mmu-miR-6240 mmu-miR-6395 mmu-miR-3473a mmu-miR-682 mmu-miR-185-5p mmu-miR-491-5p mmu-miR-141-3p mmu-miR-328-3p mmu-miR-146b-5p mmu-miR-497a-5p
